Organism: Homo sapiens
Source: Harmonizome dataset GeneSigDB Published Gene Signatures
Set type: PubMedID
Association: gene-PubMedID associations by PubMedID of publication reporting gene signature
Measurement: association by data aggregation

Genes (14):
- IL1B (interleukin 1 beta)
- TGFB1 (transforming growth factor beta 1)
- CRADD (CARD and death domain containing adaptor protein)
- MACF1 (microtubule actin crosslinking factor 1)
- TNFSF9 (TNF superfamily member 9)
- CIDEB (cell death inducing DFFA like effector b)
- TNFRSF12A (TNF receptor superfamily member 12A)
- CASP7 (caspase 7)
- CASP2 (caspase 2)
- IL18 (interleukin 18)
- TP53 (tumor protein p53)
- BCL2L14 (BCL2 like 14)
- CASP6 (caspase 6)
- TRAF3 (TNF receptor associated factor 3)

Gene set: 16410819-Table4
Study: PMID:16410819
Link: http://genesigdb.org/genesigdb/signaturedetail.jsp?signatureId=16410819-Table4
